Organism: Canis lupus familiaris
Source: Gene Ontology annotations
Aspect: biological process
Evidence codes: IEA electronic annotation

Genes annotated directly (2):
- MSX1 (msh homeobox 1): involved in, IEA
- PRICKLE1 (prickle planar cell polarity protein 1): involved in, IEA

GO term: embryonic nail plate morphogenesis
The process, occurring in the embryo, by which the anatomical structures of a nail plate are generated and organized. The nail plate is the hard and translucent portion of the nail, composed of keratin, and serves to protect the tips of digits.
Identifier: GO:0035880
Parent terms: is a embryonic morphogenesis; part of nail development; part of embryonic digit morphogenesis
